# ascospore formation

Organism: Candida parapsilosis CDC317
Source: Gene Ontology annotations
Aspect: biological process
Evidence codes: IEA electronic annotation

The process in which cells that are products of meiosis acquire the specialized features of ascospores. Ascospores are generally found in clusters of four or eight spores within a single mother cell, the ascus, and are characteristic of the ascomycete fungi (phylum Ascomycota).

Genes annotated directly: acts upstream of or within, IEA (6):
CMD1, IME2, NTC1, PHHB, SSO2, TPS1

Further genes annotated to more specific terms (10):
CDC10, CPAR2_201560, CPAR2_501200, HSE1, PGA4, SEC14, SEC8, VPS17, VPS27, VPS34

Identifier: GO:0030437
Synonyms: ascospore biosynthesis
Parent terms: is a reproductive process in single-celled organism; is a sexual sporulation resulting in formation of a cellular spore; is a cell development; is a meiotic cell cycle process
Child terms with annotated genes: ascospore-type prospore assembly (12); ascospore wall biogenesis (1)
